Relations of Homo sapiens GTF3C1 in MSigDB transcription factor motif sets, through Pathway Commons

GTF3C1 has its expression controlled by ATF2; ATF3; CREB1; E4F1; ELK1; ETS1; FOXA1; GABPB1; JUN; LEF1; NRF1; RFX1; SP1.